Organism: Homo sapiens
Source: miEAA, NPInter precursor

microRNAs (2):
- hsa-mir-421
- hsa-mir-206

microRNA set: RP11-512N21.3
